Organism: Homo sapiens
Source: miEAA, GO Annotations indirect mature

microRNAs (175):
hsa-miR-548av-3p, hsa-miR-93-3p, hsa-miR-6810-3p, hsa-let-7c-5p, hsa-miR-1324, hsa-miR-4650-3p, hsa-miR-4436b-3p, hsa-miR-103a-3p, hsa-miR-6132, hsa-miR-7162-3p, hsa-let-7b-5p, hsa-miR-6508-5p, hsa-miR-5087, hsa-miR-548aa, hsa-miR-4652-3p, hsa-miR-138-2-3p, hsa-miR-107, hsa-miR-4439, hsa-miR-4666a-5p, hsa-miR-125a-3p, hsa-let-7e-5p, hsa-miR-518e-5p, hsa-miR-8067, hsa-miR-518f-5p, hsa-miR-6721-5p,
hsa-let-7a-5p, hsa-miR-6809-3p, hsa-miR-3128, hsa-miR-3529-5p, hsa-miR-520c-5p, hsa-miR-519b-5p, hsa-miR-6890-5p, hsa-miR-8068, hsa-miR-6801-3p, hsa-miR-3665, hsa-miR-1245a, hsa-miR-205-3p, hsa-miR-7110-3p, hsa-miR-3924, hsa-let-7i-5p, hsa-miR-6880-5p, hsa-miR-324-5p, hsa-miR-5092, hsa-miR-6832-5p, hsa-miR-4801, hsa-miR-26b-5p, hsa-miR-6841-5p, hsa-let-7d-5p, hsa-miR-202-3p, hsa-miR-3689d,
hsa-miR-3674, hsa-miR-6836-5p, hsa-miR-3927-5p, hsa-miR-193b-5p, hsa-miR-455-3p, hsa-miR-6851-5p, hsa-miR-6879-5p, hsa-let-7f-5p, hsa-miR-3685, hsa-miR-6817-3p, hsa-miR-141-5p, hsa-miR-106b-5p, hsa-miR-943, hsa-miR-519c-5p, hsa-miR-7157-3p, hsa-miR-495-5p, hsa-miR-6840-3p, hsa-miR-1224-3p, hsa-miR-192-3p, hsa-miR-522-5p, hsa-miR-526a-5p, hsa-miR-519a-5p, hsa-miR-4732-5p, hsa-miR-657, hsa-miR-544b,
hsa-miR-3186-3p, hsa-miR-449b-5p, hsa-miR-4743-3p, hsa-miR-377-5p, hsa-miR-4433a-3p, hsa-miR-760, hsa-miR-8062, hsa-miR-4731-3p, hsa-miR-6134, hsa-miR-548au-3p, hsa-miR-5008-3p, hsa-miR-6516-5p, hsa-miR-4722-5p, hsa-miR-3127-5p, hsa-miR-3194-5p, hsa-miR-382-5p, hsa-miR-134-5p, hsa-miR-6868-5p, hsa-miR-5002-3p, hsa-let-7g-5p, hsa-miR-4777-5p, hsa-miR-150-5p, hsa-miR-186-3p, hsa-miR-6807-5p, hsa-miR-3136-5p,
hsa-miR-3606-5p, hsa-miR-125a-5p, hsa-miR-6845-3p, hsa-miR-4767, hsa-miR-3934-5p, hsa-miR-640, hsa-miR-6833-3p, hsa-miR-6743-3p, hsa-miR-98-5p, hsa-miR-34c-5p, hsa-miR-6786-3p, hsa-miR-8075, hsa-miR-4458, hsa-miR-6855-5p, hsa-miR-197-3p, hsa-miR-764, hsa-miR-449a, hsa-miR-1277-5p, hsa-miR-331-3p, hsa-miR-4451, hsa-miR-6501-5p, hsa-miR-6801-5p, hsa-miR-4768-5p, hsa-miR-5588-5p, hsa-miR-4524b-3p,
hsa-miR-223-3p, hsa-miR-6877-3p, hsa-miR-6819-3p, hsa-miR-5580-3p, hsa-miR-6499-5p, hsa-miR-564, hsa-miR-202-5p, hsa-miR-4632-5p, hsa-miR-548t-3p, hsa-miR-6735-5p, hsa-miR-6086, hsa-miR-6729-3p, hsa-miR-8079, hsa-miR-4748, hsa-miR-7843-5p, hsa-miR-6499-3p, hsa-miR-6737-3p, hsa-miR-6793-3p, hsa-miR-4500, hsa-miR-4464, hsa-miR-379-5p, hsa-miR-7847-3p, hsa-miR-16-5p, hsa-miR-4319, hsa-miR-921,
hsa-miR-455-5p, hsa-miR-935, hsa-miR-125b-5p, hsa-miR-34a-5p, hsa-miR-548ap-3p, hsa-miR-337-3p, hsa-miR-5088-5p, hsa-miR-6778-3p, hsa-miR-4720-5p, hsa-miR-4799-3p, hsa-miR-1207-5p, hsa-miR-4256, hsa-miR-518d-5p, hsa-miR-523-5p, hsa-miR-3170, hsa-miR-6733-3p, hsa-miR-4763-3p, hsa-miR-6873-3p, hsa-miR-665, hsa-miR-3124-3p, hsa-miR-384, hsa-miR-3918, hsa-miR-4508, hsa-miR-6882-3p, hsa-miR-627-3p

microRNA set: sensory perception (GO:0007600)
